Organism: Mus musculus
Source: Mouse Genome Informatics, Mammalian Phenotype annotations of single-gene genotypes

Genes whose perturbation gives this phenotype (2):
- Klf3 (Kruppel-like transcription factor 3 (basic)): Klf3<Gt(XS0187)Wtsi>/Klf3<Gt(XS0187)Wtsi> PMID:23874215; Klf3<Gt(CH0516)Wtsi>/Klf3<Gt(CH0516)Wtsi> PMID:23874215
- Plce1 (phospholipase C, epsilon 1): Plce1<tm1Tkat>/Plce1<tm1Tkat> PMID:15743817

Phenotype: pulmonary valve regurgitation
the backward reflux of blood through the pulmonary valve, due to insufficiency caused by disease, aging or congenital malformation
Identifier: MP:0006048
Synonyms: pulmonary regurgitation; pulmonary valve insufficiency; pulmonic valve regurgitation; right arterial valve regurgitation; right semi-lunar valve regurgitation; right semilunar valve regurgitation
Parent terms: is a semilunar valve regurgitation
